Organism: Caenorhabditis elegans
Source: Gene Ontology annotations
Aspect: molecular function
Evidence codes: IBA biological aspect of ancestor

Genes annotated directly (2):
- vhp-1 (Tyrosine-protein phosphatase vhp-1;protein-tyrosine-phosphatase): enables, IBA
- lip-1 (Dual specificity protein phosphatase lip-1): enables, IBA

GO term: protein tyrosine/threonine phosphatase activity
Catalysis of the reactions: protein threonine phosphate + H2O = protein threonine + phosphate; and protein tyrosine phosphate + H2O = protein tyrosine + phosphate.
Identifier: GO:0008330
Parent terms: is a phosphoprotein phosphatase activity
